Disease: Weight Loss
Species: Homo sapiens
Database: Rat Genome Database disease ontology annotations
Description: Decrease in existing BODY WEIGHT.
Identifier: DOID:9001981
Synonyms: Weight Losses; Weight Reduction; Weight Reductions
Parent terms: is a Body Weight Changes
Child terms with annotated genes: Emaciation (37)
Evidence codes: EXP inferred from experiment; IAGP association of genotype and phenotype; ISO sequence orthology

Genes annotated directly (71):
- IL2RA (interleukin 2 receptor subunit alpha): IAGP from ClinVar PMID:23261300
- APC (APC regulator of Wnt signaling pathway): EXP from CTD PMID:24431404
- MAPT (microtubule associated protein tau): EXP from CTD PMID:24556215
- EPO (erythropoietin): EXP from CTD PMID:8260696
- SOD1 (superoxide dismutase 1): EXP from CTD PMID:24163136
- SIRT1 (sirtuin 1): EXP from CTD PMID:39719253
- OXT (oxytocin/neurophysin I prepropeptide): EXP from CTD PMID:18562099
- IL10 (interleukin 10): EXP from CTD PMID:24314293
- TES (testin LIM domain protein): EXP from CTD PMID:39237074
- MT1X (metallothionein 1X): ISO from CTD PMID:24163136
- IFNA2 (interferon alpha 2): EXP from CTD PMID:1670585
- ACE2 (angiotensin converting enzyme 2): EXP from CTD PMID:33007385
- COL2A1 (collagen type II alpha 1 chain): EXP from CTD PMID:26070417
- RYR1 (ryanodine receptor 1): IAGP from ClinVar PMID:25741868
- CD14 (CD14 molecule): EXP from CTD PMID:28411859
- LRRK2 (leucine rich repeat kinase 2): EXP from CTD PMID:31174552
- CTLA4 (cytotoxic T-lymphocyte associated protein 4): IAGP from ClinVar PMID:28492532
- LEP (leptin): EXP from CTD PMID:27417254
- CNR2 (cannabinoid receptor 2): EXP from CTD PMID:27611972
- PSEN1 (presenilin 1): IAGP from ClinVar PMID:10441572
- POMC (proopiomelanocortin): EXP from CTD PMID:11193135
- HNF4A (hepatocyte nuclear factor 4 alpha): IAGP from ClinVar PMID:10768098
- ACE (angiotensin I converting enzyme): EXP from CTD PMID:33007385
- ADORA2A (adenosine A2a receptor): EXP from CTD PMID:26526685
- INS (insulin): EXP from CTD PMID:22940631; ISO from CTD PMID:29211853
- ATP7B (ATPase copper transporting beta): EXP from CTD PMID:38761876
- LTF (lactotransferrin): EXP from CTD PMID:24587916
- SIRT4 (sirtuin 4): EXP from CTD PMID:35134463
- CREBBP (CREB binding lysine acetyltransferase): IAGP from ClinVar PMID:16757948
- ATP13A2 (ATPase cation transporting 13A2): IAGP from ClinVar PMID:25741868
- CNR1 (cannabinoid receptor 1): EXP from CTD PMID:31570772
- HDAC3 (histone deacetylase 3): EXP from CTD PMID:34973135
- MYCBP2 (MYC binding protein 2): IAGP from ClinVar PMID:25741868
- AHR (aryl hydrocarbon receptor): EXP from CTD PMID:34848246
- TLR3 (toll like receptor 3): EXP from CTD PMID:28726298
- TBCE (tubulin folding cofactor E): IAGP from ClinVar PMID:16199547
- F8 (coagulation factor VIII): IAGP from ClinVar PMID:19473423
- ADGRV1 (adhesion G protein-coupled receptor V1): IAGP from ClinVar PMID:25741868
- SLC45A2 (solute carrier family 45 member 2): IAGP from ClinVar PMID:25741868
- CSF2 (colony stimulating factor 2): EXP from CTD PMID:38348709
- INS-IGF2 (INS-IGF2 readthrough): ISO from CTD PMID:29682576
- IL4 (interleukin 4): EXP from CTD PMID:24314293
- GNRH1 (gonadotropin releasing hormone 1): EXP from CTD PMID:24431404
- ATG7 (autophagy related 7): EXP from CTD PMID:26568842
- SCNN1G (sodium channel epithelial 1 subunit gamma): IAGP from ClinVar PMID:12473862
- ATP8B1 (ATPase phospholipid transporting 8B1): IAGP from ClinVar PMID:25741868
- ABCA4 (ATP binding cassette subfamily A member 4): IAGP from ClinVar PMID:11017087
- CRH (corticotropin releasing hormone): EXP from CTD PMID:8986836
- IGF2BP1 (insulin like growth factor 2 mRNA binding protein 1): EXP from CTD PMID:38866309
- GH1 (growth hormone 1): EXP from CTD PMID:7711889
- ABCG5 (ATP binding cassette subfamily G member 5): IAGP from ClinVar PMID:25741868
- FBN1 (fibrillin 1): IAGP from ClinVar PMID:10874320
- MASP2 (MBL associated serine protease 2): IAGP from ClinVar PMID:25741868
- DARS2 (aspartyl-tRNA synthetase 2, mitochondrial): IAGP from ClinVar PMID:17384640
- ALPK1 (alpha kinase 1): EXP from CTD PMID:27542954
- PIGA (phosphatidylinositol glycan anchor biosynthesis class A): IAGP from ClinVar PMID:25741868
- FST (follistatin): EXP from CTD PMID:33034787
- PDX1 (pancreatic and duodenal homeobox 1): IAGP from ClinVar PMID:25741868
- YTHDC1 (YTH N6-methyladenosine RNA binding protein C1): EXP from CTD PMID:40772592
- CLN6 (CLN6 transmembrane ER protein): EXP from CTD PMID:23789114
- OTUD7B (OTU deubiquitinase 7B): EXP from CTD PMID:36639017
- TLR4 (toll like receptor 4): EXP from CTD PMID:31442584
- SPG7 (SPG7 matrix AAA peptidase subunit, paraplegin): IAGP from ClinVar PMID:16534102
- ATG5 (autophagy related 5): EXP from CTD PMID:26568842
- LIF (LIF interleukin 6 family cytokine): EXP from CTD PMID:23291613
- TSC22D3 (TSC22 domain family member 3): EXP from CTD PMID:22556341
- NPY (neuropeptide Y): EXP from CTD PMID:25825358
- ADIPOQ (adiponectin, C1Q and collagen domain containing): EXP from CTD PMID:18230824
- AAAS (aladin WD repeat nucleoporin): IAGP from ClinVar PMID:11159947
- SNCA (synuclein alpha): EXP from CTD PMID:32278788
- NPPC (natriuretic peptide C): EXP from CTD PMID:37352108

Genes annotated directly: IAGP from ClinVar (4):
TAF1, NFASC, EP300, TRIO

Further genes annotated to more specific terms (37):
- ATP2A1 (ATPase sarcoplasmic/endoplasmic reticulum Ca2+ transporting 1)
- ATP2A2 (ATPase sarcoplasmic/endoplasmic reticulum Ca2+ transporting 2)
- AZGP1 (alpha-2-glycoprotein 1, zinc-binding)
- BARD1 (BRCA1 associated RING domain 1)
- CD27 (CD27 molecule)
- CDH6 (cadherin 6)
- CEBPB (CCAAT enhancer binding protein beta)
- COQ7 (coenzyme Q7, hydroxylase)
- CXCL8 (C-X-C motif chemokine ligand 8)
- DDX42 (DEAD-box helicase 42)
- GDF15 (growth differentiation factor 15)
- GHRL (ghrelin and obestatin prepropeptide)
- IGF1 (insulin like growth factor 1)
- IL1B (interleukin 1 beta)
- IL1RN (interleukin 1 receptor antagonist)
- IL6 (interleukin 6)
- JAK2 (Janus kinase 2)
- LPIN1 (lipin 1)
- LTA (lymphotoxin alpha)
- MAP3K7 (mitogen-activated protein kinase kinase kinase 7)
- MC4R (melanocortin 4 receptor)
- MEFV (MEFV innate immunity regulator, pyrin)
- MGME1 (mitochondrial genome maintenance exonuclease 1)
- MSTN (myostatin)
- MYD88 (MYD88 innate immune signal transduction adaptor)
- NALCN (sodium leak channel, non-selective)
- PARL (presenilin associated rhomboid like)
- PPARA (peroxisome proliferator activated receptor alpha)
- PTGS2 (prostaglandin-endoperoxide synthase 2)
- PTHLH (parathyroid hormone like hormone)
- SLC25A4 (solute carrier family 25 member 4)
- TFAM (transcription factor A, mitochondrial)
- TGFB1 (transforming growth factor beta 1)
- TNF (tumor necrosis factor)
- TNFRSF1A (TNF receptor superfamily member 1A)
- TYMP (thymidine phosphorylase)
- ZFP36 (ZFP36 zinc finger CCCH-type)
